microRNA set: methionine adenosyltransferase activity (GO:0004478)
Species: Homo sapiens
Database: miEAA, GO Annotations indirect mature

microRNAs (146):
- hsa-miR-6825-5p
- hsa-miR-6783-5p
- hsa-miR-4487
- hsa-miR-222-3p
- hsa-miR-4653-3p
- hsa-miR-6809-3p
- hsa-miR-4747-5p
- hsa-miR-548c-3p
- hsa-miR-5590-3p
- hsa-miR-21-3p
- hsa-miR-30a-5p
- hsa-miR-6779-5p
- hsa-miR-101-5p
- hsa-miR-6130
- hsa-miR-495-3p
- hsa-miR-4694-3p
- hsa-miR-548ap-3p
- hsa-miR-3167
- hsa-miR-221-3p
- hsa-miR-5196-5p
- hsa-miR-7111-5p
- hsa-miR-3192-5p
- hsa-miR-548e-5p
- hsa-miR-5193
- hsa-miR-3944-5p
- hsa-miR-3661
- hsa-miR-3679-5p
- hsa-miR-3689c
- hsa-miR-326
- hsa-miR-6823-5p
- hsa-miR-4292
- hsa-miR-4768-5p
- hsa-miR-3179
- hsa-miR-4776-5p
- hsa-miR-3126-3p
- hsa-miR-6780a-5p
- hsa-miR-4756-5p
- hsa-miR-4691-5p
- hsa-miR-3160-5p
- hsa-miR-3133
- hsa-miR-3156-5p
- hsa-miR-670-3p
- hsa-miR-26b-5p
- hsa-miR-186-5p
- hsa-miR-5697
- hsa-miR-29b-1-5p
- hsa-miR-146b-3p
- hsa-miR-6726-5p
- hsa-miR-6801-5p
- hsa-miR-548at-5p
- hsa-miR-4300
- hsa-miR-26a-5p
- hsa-miR-196b-5p
- hsa-miR-4774-5p
- hsa-miR-6780b-5p
- hsa-miR-1276
- hsa-miR-4465
- hsa-miR-424-3p
- hsa-miR-4302
- hsa-miR-504-5p
- hsa-miR-7151-3p
- hsa-miR-548t-3p
- hsa-miR-1298-3p
- hsa-miR-4739
- hsa-miR-6799-5p
- hsa-miR-4728-5p
- hsa-miR-7161-3p
- hsa-miR-660-3p
- hsa-miR-6794-5p
- hsa-miR-1185-5p
- hsa-miR-6791-5p
- hsa-miR-939-5p
- hsa-miR-510-3p
- hsa-miR-1321
- hsa-miR-1238-3p
- hsa-miR-3689a-3p
- hsa-miR-485-3p
- hsa-miR-4258
- hsa-miR-4716-3p
- hsa-miR-6732-3p
- hsa-miR-6797-5p
- hsa-miR-3689b-3p
- hsa-miR-143-5p
- hsa-miR-664a-3p
- hsa-miR-4510
- hsa-miR-548as-3p
- hsa-miR-3911
- hsa-miR-5680
- hsa-miR-4723-5p
- hsa-miR-6833-3p
- hsa-miR-3155a
- hsa-miR-888-3p
- hsa-miR-548aa
- hsa-miR-7515
- hsa-miR-6499-3p
- hsa-miR-631
- hsa-miR-492
- hsa-miR-659-5p
- hsa-miR-548ay-3p
- hsa-miR-335-5p
- hsa-miR-6131
- hsa-miR-920
- hsa-miR-193b-3p
- hsa-miR-6861-3p
- hsa-miR-484
- hsa-miR-6894-5p
- hsa-miR-340-5p
- hsa-miR-5698
- hsa-miR-512-5p
- hsa-miR-149-3p
- hsa-miR-5701
- hsa-miR-3613-3p
- hsa-miR-1249-5p
- hsa-miR-6133
- hsa-miR-5591-5p
- hsa-miR-7106-5p
- hsa-miR-4732-3p
- hsa-miR-4535
- hsa-miR-6749-3p
- hsa-miR-4725-3p
- hsa-miR-1297
- hsa-miR-4668-5p
- hsa-miR-6883-5p
- hsa-miR-876-5p
- hsa-miR-3936
- hsa-miR-6870-5p
- hsa-miR-6864-5p
- hsa-miR-548at-3p
- hsa-miR-6127
- hsa-miR-142-5p
- hsa-miR-6792-3p
- hsa-miR-4271
- hsa-miR-510-5p
- hsa-miR-2052
- hsa-miR-6129
- hsa-miR-765
- hsa-miR-7847-3p
- hsa-miR-324-3p
- hsa-miR-106b-5p
- hsa-miR-125a-5p
- hsa-miR-6785-5p
- hsa-miR-30b-3p
- hsa-miR-3155b
- hsa-miR-1273h-5p
- hsa-miR-4490
- hsa-miR-1343-5p
